Organism: Homo sapiens
Source: Enrichr library GeDiPNet 2023
Set type: genes associated with a disease
Resource: http://gedipnet.bicnirrh.res.in/

Genes (9):
CACNA1S, CA2, CDH23, GABRA3, KCNJ2, KCNJ18, SLC4A1, KCNE3, SCN4A

Set: Periodic Hypokalemic Paresis
